# striated muscle tissue development

Organism: Danio rerio
Source: Gene Ontology annotations
Aspect: biological process
Evidence codes: IBA biological aspect of ancestor; IEA electronic annotation; IMP mutant phenotype

The process whose specific outcome is the progression of a striated muscle over time, from its formation to the mature structure. Striated muscle contain fibers that are divided by transverse bands into striations, and cardiac and skeletal muscle are types of striated muscle. Skeletal muscle myoblasts fuse to form myotubes and eventually multinucleated muscle fibers. The fusion of cardiac cells is very rare and can only form binucleate cells.

Genes annotated directly (1):
- pgm5 (phosphoglucomutase 5): acts upstream of or within, IMP PMID:24963132 | involved in, IBA

Genes annotated directly: involved in, IEA (6):
hand2 msc scxa scxb si:ch211-246m6.4 tcf21

Further genes annotated to more specific terms (161):
actn2b, adprhl1, adss1, alpk2, alpk3b, ambra1a, ambra1b, aplnra, aplnrb, artnb, b4galt7, bag3, cav1, ccdc78, cdkn1a, cemip2, chrm3a, chrna1, cmlc1, col15a1a, col6a1, cryabb, ctcf, cyp26a1, desma,
disp1, dmd, dnajb6b, dok7b, dpf3, fer1l6, fermt2, fgf8a, fgfr1a, fhl1a, fhod3a, fhod3b, fut8a, fxr1, gdf6a, gfpt1, gja3, gjd6, gmppb, golga2, hdac1, hey2, hmcn1, hmgcra, hs3st1l1,
icam3, inpp5ka, inpp5kb, isl1a, itga6a, itga7, kif5ba, kif5bb, klf1, klf2a, klhl40a, klhl40b, klhl41a, klhl41b, lamc1, ldb3a, lmod3, lrrc39, mef2ca, mef2cb, mstnb, mtm1, mtmr12, mybpc1, mybpc3,
myf6, myh7, myl1, mylk3, mylk5, mylka, mylpfa, mylpfb, myo18aa, myo9ab, myocd, myod1, myom3, myorg, myot, myoz1b, ndrg4, nexn, nfixa, ngly1, ninj1, nkx2-5, nphs1, nppa, nppb,
npr1a, npr2, npr3, nr2f1a, nr2f2, nrap, obscna, ogg1, opa1, pals1a, pax3b, pbx2, plecb, popdc1, ppargc1a, pxna, pygmb, qkia, rbfox1l, rbfox2, rbm24a, rbm24b, ripor2, rnf2, ryr1a,
ryr3, scube3, selenon, septin15, sgcd, sgcg, shha, si:ch211-117c19.1, sil1, six1a, six1b, six9, smad4a, smarcd3b, smo, smpx, smyd1a, smyd2a, spast, spry4, stac3, synpo2la, synpo2lb, tango2, tardbpa,
tars2, tbx1, tbx20, tbx5a, tcap, tln1, ttn.1, unc45b, vcp, washc5, zgc:112052

Identifier: GO:0014706
Parent terms: is a muscle tissue development
Child terms with annotated genes: skeletal muscle tissue development (102); cardiac muscle tissue development (77)
